GO term: lipoyl(octanoyl) transferase activity
Species: Candidozyma auris
Database: Gene Ontology annotations
Description: Catalysis of the reaction: L-lysyl-[protein] + octanoyl-[ACP] = H+ + holo-[ACP] + N6-octanoyl-L-lysyl-[protein].
Identifier: GO:0033819
Synonyms: lipoate/octanoate transferase activity; lipoyl (octanoyl)-acyl carrier protein:protein transferase activity; lipoyl (octanoyl)-acyl-carrier-protein-protein N-lipoyltransferase activity; octanoyl-acyl carrier protein-protein N-octanoyltransferase activity; octanoyl-acyl-carrier-protein-protein N-octanoyltransferase activity; octanoyl-acyl-carrier-protein:protein N-octanoyltransferase activity
Parent terms: is a acyltransferase activity, transferring groups other than amino-acyl groups; is a catalytic activity, acting on a protein
Aspect: molecular function
Evidence codes: IEA electronic annotation

Genes annotated directly (1):
- B9J08_000622: enables, IEA
